Structure: P8.pp
Species: Caenorhabditis elegans
Database: Alliance of Genome Resources curated wild-type expression
Description: Posterior daughter cell of P8.p, fuses into postembryonic large hypodermal syncytium in hermaphrodite.
Identifier: WBbt:0004145
Parent terms: is a hyp7 precursor cell
Child terms with annotated genes: P8.pp nucleus (1)

Genes expressed here (22):
- alx-1 (Apoptosis-linked gene 2-interacting protein X 1): (Nematoda Life Stage, in situ reporter) PMID:16236769
- chw-1 (CHp/Wrch Rho-like protein homolog): (L3 larva Ce, in situ reporter) PMID:26208319; (L4 larva Ce, in situ reporter) PMID:26208319
- cki-2 (Cyclin-dependent kinase inhibitor domain-containing protein): (Nematoda Life Stage, in situ reporter) PMID:19597327
- daf-12 (Nuclear hormone receptor HR3;Nuclear hormone receptor family member daf-12): (Nematoda Life Stage, in situ reporter) PMID:10859169
- ddb-1 (DNA damage-binding protein 1): (Nematoda Life Stage, in situ reporter) PMID:17145765
- ect-2 (Protein ECT2): (Nematoda Life Stage, in situ reporter) PMID:16170304
- eff-1 (Protein kinase domain-containing protein): (Nematoda Life Stage, in situ reporter) PMID:12502736
- egl-18 (Putative transcription factor egl-18): (Nematoda Life Stage, in situ reporter) PMID:14975731; (Nematoda Life Stage, in situ reporter) PMID:12399309
- eor-1 (C2H2-type domain-containing protein;Zinc finger protein): (Nematoda Life Stage, in situ reporter) PMID:12130541
- eor-2 (EOR-2): (Nematoda Life Stage, in situ reporter) PMID:12130541
- eps-8 (SAM domain-containing protein;SH3 domain-containing protein): (Nematoda Life Stage, in situ reporter) PMID:16688213
- let-765 (Protein strawberry notch homolog): (Nematoda Life Stage, in situ reporter) PMID:20230814
- lin-12 (lin-12/Notch intracellular domain): (Nematoda Life Stage, in situ reporter) PMID:8647389
- lin-36 (Protein lin-36): (Nematoda Life Stage, in situ reporter) PMID:10393123
- mab-5 (Homeobox protein mab-5): (Nematoda Life Stage, immunohistochemistry) PMID:8103754
- nlp-26 (Neuropeptide-Like Protein): (L2 larva Ce, in situ reporter) PMID:32439759; (L3 larva Ce, in situ reporter) PMID:32439759
- plx-1 (Sema domain-containing protein): (Nematoda Life Stage, in situ reporter) PMID:15936335; (Nematoda Life Stage, in situ reporter) PMID:11959816
- sel-2 (Putative neurobeachin homolog): (Nematoda Life Stage, in situ reporter) PMID:17215302
- smp-1 (Sema domain-containing protein;Semaphorin-1A): (Nematoda Life Stage, in situ reporter) PMID:15936335
- sur-2 (Mediator of RNA polymerase II transcription subunit 23): (Nematoda Life Stage, in situ reporter) PMID:7557379
- vang-1 (Vang-like protein): (Nematoda Life Stage, in situ reporter) PMID:18724937
- vav-1 (Protein vav;Protein vav-1): (Nematoda Life Stage, in situ reporter) PMID:16239437

Further genes annotated to more specific terms (1):
nhr-57
